Organism: Homo sapiens
Source: miEAA, miRTarBase mature

microRNAs (17):
- hsa-miR-4526
- hsa-miR-4735-3p
- hsa-miR-6747-5p
- hsa-miR-4773
- hsa-miR-4666a-5p
- hsa-miR-6782-5p
- hsa-miR-3177-5p
- hsa-miR-493-5p
- hsa-miR-6867-5p
- hsa-miR-18a-5p
- hsa-miR-574-5p
- hsa-miR-4455
- hsa-miR-589-3p
- hsa-miR-3650
- hsa-miR-298
- hsa-miR-3660
- hsa-miR-18b-5p

microRNA set: BDH1
